# hyperargininemia

Organism: Homo sapiens
Source: Rat Genome Database disease ontology annotations
Evidence codes: EXP inferred from experiment; IAGP association of genotype and phenotype; ISS sequence or structural similarity

An urea cycle disorder that involves arginase deficiency resulting in elevated levels of plasma arginine.

Genes annotated directly (3):
- ARG1 (arginase 1): EXP from CTD; IAGP from ClinVar; IAGP from OMIM; 7 more | susceptibility, IAGP PMID:7649538
- BMAL1 (basic helix-loop-helix ARNT like 1): EXP from CTD PMID:27056296
- SLC7A2 (solute carrier family 7 member 2): IAGP from ClinVar PMID:25741868

Identifier: DOID:9278
Synonyms: ARG1 deficiencies; ARG1 deficiency; arginase deficiencies; Arginase Deficiency; arginase deficiency disease; arginase deficiency diseases
Parent terms: is a urea cycle disorder
